# Methylmalonic acidemia with homocystinuria

Organism: Homo sapiens
Source: Harmonizome dataset CTD Gene-Disease Associations
Set type: disease
Association: gene-disease associations by manual literature curation
Measurement: association by literature curation

Methylmalonic acidemia with homocystinuria is an inborn error of vitamin B12 (cobalamin) metabolism characterized by megaloblastic anemia, lethargy, failure to thrive, developmental delay, intellectual deficit and seizures. There are four complementation classes of cobalamin defects (cblC, cblD, cblF and cb1J) that are responsible for methylmalonic acidemia - homocystinuria (methylmalonic acidemia - homocystinuria cblC, cblD cblF and cblJ; see these terms). (Orphanet Rare Disease Ontology, Orphanet_26)

Genes (1):
- MMACHC (metabolism of cobalamin associated C)

Link: http://ctdbase.org/detail.go?type=disease&acc=MESH:C537359
